Organism: Homo sapiens
Source: Harmonizome dataset TISSUES Text-mining Tissue Protein Expression Evidence Scores
Set type: tissue
Association: protein-tissue associations from automated text-mining of biomedical literature
Measurement: association by text-mining

Genes (24):
LRRN1, MNX1, BMP4, OTX2, WNT11, FOXM1, NOG, TCEA1, ACTC1, MYF5, ACVR1B, CRLF1, ITGA3, FRZB, MYOD1, TGFB1, LPL, WNT1, BMP2, ITGB1, ITGA5, FST, RARG, SMAD2

Gene list: dorsal lip
The margin of the fold of blastula wall that delineates the dorsal limit of the blastopore, constitutes the primary organizer, and forms the point of origin of chordamesoderm. (BRENDA Tissue and Enzyme Source Ontology, BTO_0001712)
